# tRNA dimethylallyltransferase activity

Organism: Canis lupus familiaris
Source: Gene Ontology annotations
Aspect: molecular function
Evidence codes: IEA electronic annotation

Catalysis of the reaction: adenosine(37) in tRNA + dimethylallyl diphosphate = N(6)-dimethylallyladenosine(37) in tRNA + diphosphate.

Genes annotated directly (1):
- TRIT1 (tRNA isopentenyltransferase 1): enables, IEA

Identifier: GO:0052381
Synonyms: dimethylallyl-diphosphate:tRNA dimethylallyltransferase activity; tRNA N6-adenosine-37 dimethylallyltransferase activity
Parent terms: is a transferase activity, transferring alkyl or aryl (other than methyl) groups; is a catalytic activity, acting on a tRNA
